# ICD10:H9

Organism: Homo sapiens
Source: DISEASES (Jensen lab), knowledge channel; confidence from 1 to 5

Genes annotated directly (1):
- DIABLO (diablo IAP-binding mitochondrial protein): confidence 4, UniProtKB-KW | confidence 5, MedlinePlus

Genes annotated directly: confidence 5, MedlinePlus | confidence 4, UniProtKB-KW (82):
PNPT1 SLC26A5 ADCY1 COL11A2 CEACAM16 LHFPL5 KARS1 GRHL2 PTPRQ COL4A6 ESPN CRYM ILDR1 BDP1 CCDC50 MYO7A PJVK STRC WHRN DCDC2 RIPOR2 TMC1 EYA4 SERPINB6 SYNE4
NARS2 MYO15A GJB3 OSBPL2 ELMOD3 TMEM132E DIAPH1 POU4F3 GSDME TMPRSS3 TSPEAR CDH23 SLC17A8 GRXCR2 SMPX OTOG WFS1 USH1C COCH RDX MT-CO1 OTOA CABP2 TECTA KCNQ4
TPRN MET MYO3A MARVELD2 HGF MSRB3 TNC PCDH15 TBC1D24 PRPS1 HOMER2 TMIE LRTOMT GJB2 ESRRB OTOF SLC26A4 ACTG1 P2RX2 EPS8 LOXHD1 OTOGL GRXCR1 GJB6 POU3F4
CIB2 TRIOBP MYH14 MYH9 CLDN14 MYO6 CLIC5

Genes annotated directly: confidence 4, UniProtKB-KW (52):
- ROR1 (ROR family WNT receptor 1)
- MYO1F (myosin IF)
- PKHD1L1 (PKHD1 like 1)
- THOC1 (THO complex subunit 1)
- TBL1Y (transducin beta like 1 Y-linked)
- ESRP1 (epithelial splicing regulatory protein 1)
- SCD5 (stearoyl-CoA desaturase 5)
- PI4KB (phosphatidylinositol 4-kinase beta)
- AFG2B (AAA ATPase AFG2B)
- SLC44A4 (solute carrier family 44 member 4)
- SIX1 (SIX homeobox 1)
- REST (RE1 silencing transcription factor)
- EPS8L2 (EPS8 signaling adaptor L2)
- PDE1C (phosphodiesterase 1C)
- DMXL2 (Dmx like 2)
- MAP1B (microtubule associated protein 1B)
- NLRP3 (NLR family pyrin domain containing 3)
- GREB1L (GREB1 like retinoic acid receptor coactivator)
- ATOH1 (atonal bHLH transcription factor 1)
- S1PR2 (sphingosine-1-phosphate receptor 2)
- EPHA10 (EPH receptor A10)
- MINAR2 (membrane integral NOTCH2 associated receptor 2)
- GAB1 (GRB2 associated binding protein 1)
- KITLG (KIT ligand)
- CDC14A (cell division cycle 14A)
- CD164 (CD164 molecule)
- SLC12A2 (solute carrier family 12 member 2)
- USP48 (ubiquitin specific peptidase 48)
- CLDN9 (claudin 9)
- TRMU (tRNA mitochondrial 2-thiouridylase)
- GPR156 (G protein-coupled receptor 156)
- LMX1A (LIM homeobox transcription factor 1 alpha)
- DIAPH3 (diaphanous related formin 3)
- PPIP5K2 (diphosphoinositol pentakisphosphate kinase 2)
- STX4 (syntaxin 4)
- ATP11A (ATPase phospholipid transporting 11A)
- ATP2B2 (ATPase plasma membrane Ca2+ transporting 2)
- PDZD7 (PDZ domain containing 7)
- TMEM43 (transmembrane protein 43)
- GAS2 (growth arrest specific 2)
- CLRN2 (clarin 2)
- ABCC1 (ATP binding cassette subfamily C member 1 (ABCC1 blood group))
- TRRAP (transformation/transcription domain associated protein)
- MPZL2 (myelin protein zero like 2)
- TMTC4 (transmembrane O-mannosyltransferase targeting cadherins 4)
- GRAP (GRB2 related adaptor protein)
- SPNS2 (SPNS lysolipid transporter 2, sphingosine-1-phosphate)
- MCM2 (minichromosome maintenance complex component 2)
- PLS1 (plastin 1)
- WBP2 (WW domain binding protein 2)
- COL11A1 (collagen type XI alpha 1 chain)
- GDF6 (growth differentiation factor 6)

Genes annotated directly: confidence 5, MedlinePlus (8):
- BSND (barttin CLCNK type accessory subunit beta)
- DSPP (dentin sialophosphoprotein)
- GIPC3 (GIPC PDZ domain containing family member 3)
- GPSM2 (G protein signaling modulator 2)
- hsa-miR-96-5p
- MT-RNR1 (mitochondrially encoded 12S RNA)
- MT-TS1 (mitochondrially encoded tRNA serine 1 (UCN))
- TJP2 (tight junction protein 2)
